# OXCT1-AS1 (OXCT1 antisense RNA 1)

Organism: Homo sapiens
Source: LncTarD

Positively regulated targets (3):
- CDC25A (cell division cycle 25A): Glioblastoma, ceRNA(miR-195), cell proliferation(+);cell migration(+);cell invasion(+);prognosis; PMID 33832517
- JAK1 (Janus kinase 1): Urinary bladder cancer, ceRNA(miR-455-5p), cell proliferation(+);cell invasion(+); PMID 30609030
- LEF1 (lymphoid enhancer binding factor 1): Non-small cell lung cancer, stability;ubiquitination, cell metastasis(+); PMID 34337014
